Relations of Homo sapiens TAOK2 in MSigDB transcription factor motif sets, through Pathway Commons

TAOK2 has its expression controlled by E2F1; E2F4; ELK1; ESRRA; ITGAL; MAX; MAZ; MEIS1; MYC; NR1H3; NRF1; PPARA; RB1; RFX1; RORA; RXRB; SF1; SP1; SREBF1; STAT3; TCF3; TFDP1; TFDP2; VDR; YY1.
TAOK2 has its expression controlled by ZBTB14; ZIC1.